Primary Ulcer Of Intestine
Homo sapiens, Harmonizome dataset DisGeNET Gene-Disease Associations

Link: https://www.disgenet.org/browser/0/1/0/C0151971
Set type: disease
Association: gene-disease associations curated from genetic association studies
Measurement: genetic association by data aggregation from genome-wide association and other genetic association studies

Genes (13):
TLR4 HSPA6 FGF10 CISD2 NOS2 CSF3 GH1 SLCO2A1 CYP2B6 PLA2G4A TNF FGF7 EGF
